Organism: Schizosaccharomyces pombe
Source: Gene Ontology annotations
Aspect: molecular function
Evidence codes: IBA biological aspect of ancestor

Genes annotated directly (1):
- pob1 (Boi family protein): enables, IBA

GO term: ceramide transfer activity
Removes a ceramide from a membrane or a monolayer lipid particle, transports it through the aqueous phase while protected in a hydrophobic pocket, and brings it to an acceptor membrane or lipid particle.
Identifier: GO:0120017
Synonyms: ceramide carrier activity
Parent terms: is a sphingolipid transfer activity
